gamma-tubulin large complex
Homo sapiens, Harmonizome dataset COMPARTMENTS Curated Protein Localization Evidence Scores

A complex of gamma tubulin and associated proteins thought to be formed by multimerization of gamma-tubulin small complexes. An example of this structure is found in Schizosaccharomyces pombe. (Gene Ontology, GO_0000931)

Set type: cellular component
Association: protein-cellular component associations by integrating evidence from manual literature curation
Measurement: association by literature curation

Genes (7):
MZT2B, BRCA1, MZT1, TUBGCP4, TUBGCP5, TUBGCP6, MZT2A
